interstrand
Homo sapiens, Harmonizome dataset GeneRIF Biological Term Annotations

Set type: biological term
Association: gene-biological term associations from literature-supported statements describing functions of genes
Measurement: association by literature curation

Genes (26):
- FANCM (FA complementation group M)
- STAT1 (signal transducer and activator of transcription 1)
- H2AX (H2A.X variant histone)
- RAD51 (RAD51 recombinase)
- MGMT (O-6-methylguanine-DNA methyltransferase)
- REV3L (REV3 like, DNA directed polymerase zeta catalytic subunit)
- FANCI (FA complementation group I)
- APP (amyloid beta precursor protein)
- MLH1 (mutL homolog 1)
- POLH (DNA polymerase eta)
- FAN1 (FANCD2 and FANCI associated nuclease 1)
- HMGB1 (high mobility group box 1)
- NEIL1 (nei like DNA glycosylase 1)
- ERCC1 (ERCC excision repair 1, endonuclease non-catalytic subunit)
- DCLRE1B (DNA cross-link repair 1B)
- ATR (ATR checkpoint kinase)
- BRCA2 (BRCA2 DNA repair associated)
- IRF1 (interferon regulatory factor 1)
- FANCD2 (FA complementation group D2)
- REV1 (REV1 DNA directed polymerase)
- MSH2 (mutS homolog 2)
- SLX4 (SLX4 structure-specific endonuclease subunit)
- DCLRE1A (DNA cross-link repair 1A)
- PRPF19 (pre-mRNA processing factor 19)
- WRN (WRN RecQ like helicase)
- ERCC4 (ERCC excision repair 4, endonuclease catalytic subunit)
